Organism: Gallus gallus
Source: Gene Ontology annotations
Aspect: molecular function
Evidence codes: IBA biological aspect of ancestor; IEA electronic annotation

Genes annotated directly (3):
- GLE1 (GLE1 RNA export mediator): enables, IBA
- XPR1 (xenotropic and polytropic retrovirus receptor 1): enables, IEA
- MTOR (mechanistic target of rapamycin): enables, IEA

GO term: inositol hexakisphosphate binding
Binding to inositol hexakisphosphate.
Identifier: GO:0000822
Synonyms: InsP6 binding; IP6 binding
Parent terms: is a anion binding; is a alcohol binding
